Organism: Mus musculus
Source: Gene Ontology annotations
Aspect: biological process
Evidence codes: IEA electronic annotation; ISO sequence orthology

Genes annotated directly (3):
- Bicd1 (BICD cargo adaptor 1): involved in, ISO
- Rab1b (RAB1B, member RAS oncogene family): involved in, IEA
- Spcs1 (signal peptidase complex subunit 1 homolog (S. cerevisiae)): involved in, ISO

Genes annotated directly: involved in, IEA; ISO (5):
- Apoe (apolipoprotein E)
- Rab1a (RAB1A, member RAS oncogene family)
- Rab43 (RAB43, member RAS oncogene family)
- Tbc1d20 (TBC1 domain family, member 20)
- Usp6nl (USP6 N-terminal like)

Further genes annotated to more specific terms (21):
- Ddx6 (DEAD-box helicase 6)
- Chmp2b (charged multivesicular body protein 2B)
- Chmp3 (charged multivesicular body protein 3)
- Vps37b (vacuolar protein sorting 37B)
- Lrsam1 (leucine rich repeat and sterile alpha motif containing 1)
- Mvb12a (multivesicular body subunit 12A)
- Chmp5 (charged multivesicular body protein 5)
- Chmp1a (charged multivesicular body protein 1A)
- Nedd4 (neural precursor cell expressed, developmentally down-regulated 4)
- Chmp1b (charged multivesicular body protein 1B)
- Pcx (pyruvate carboxylase)
- Chmp6 (charged multivesicular body protein 6)
- Chmp7 (charged multivesicular body protein 7)
- Chmp4c (charged multivesicular body protein 4C)
- Tsg101 (tumor susceptibility gene 101)
- Vps4a (vacuolar protein sorting 4A)
- Pdcd6ip (programmed cell death 6 interacting protein)
- Mvb12b (multivesicular body subunit 12B)
- Vps37c (vacuolar protein sorting 37C)
- Chmp2a (charged multivesicular body protein 2A)
- Vps4b (vacuolar protein sorting 4B)

GO term: virion assembly
A late phase of the viral life cycle during which all the components necessary for the formation of a mature virion collect at a particular site in the cell and the basic structure of the virus particle is formed.
Identifier: GO:0019068
Synonyms: viral assembly; viral particle assembly; virion assembly and maintenance; virion organization; virus assembly; virus particle assembly
Parent terms: is a viral process; part of viral life cycle
Child terms with annotated genes: viral genome packaging (2); viral budding (19)
